GO term: transport across blood-brain barrier
Species: Macaca mulatta
Database: Gene Ontology annotations
Description: The directed movement of substances (e.g. macromolecules, small molecules, ions) through the blood-brain barrier.
Identifier: GO:0150104
Synonyms: transport across BBB; transport across blood brain barrier
Parent terms: is a vascular transport
Child terms with annotated genes: lipid transport across blood-brain barrier (5); xenobiotic transport across blood-brain barrier (2)
Aspect: biological process
Evidence codes: IEA electronic annotation

Genes annotated directly: involved in, IEA (6):
- SLC2A3 (solute carrier family 2 (facilitated glucose transporter), member 3)
- AGER (advanced glycosylation end-product specific receptor)
- SLC5A1 (solute carrier family 5 member 1)
- FLVCR2 (FLVCR heme transporter 2)
- SLC5A6 (solute carrier family 5 member 6)
- SLC16A2 (solute carrier family 16 member 2)

Further genes annotated to more specific terms (7):
ABCC1, ABCG2, CD36, FABP5, MFSD2A, SLC27A1, SLC27A4
